GOBP_REGULATION_OF_HEAT_GENERATION
Homo sapiens, MSigDB 2026.2.Hs, GO biological process

regulation of heat generation

Exact source: GO:0031650

Members (11):
ABAT, EDNRB, HTR2A, IL1B, NMU, PTGER3, PTGES, PTGS2, TNF, TNFRSF11A, TNFSF11
